Organism: Mus musculus
Source: miEAA, miRWalk GO mature

microRNAs (4):
mmu-miR-122-5p, mmu-miR-24-3p, mmu-miR-324-3p, mmu-miR-340-5p

microRNA set: GO0030213 hyaluronan biosynthetic process
